catecholamine metabolic process
Macaca mulatta, Gene Ontology annotations

The chemical reactions and pathways involving any of a group of physiologically important biogenic amines that possess a catechol (3,4-dihydroxyphenyl) nucleus and are derivatives of 3,4-dihydroxyphenylethylamine.

Identifier: GO:0006584
Synonyms: catecholamine metabolism
Parent terms: is a biogenic amine metabolic process; is a catechol-containing compound metabolic process
Child terms with annotated genes: epinephrine metabolic process (2); norepinephrine metabolic process (5); dopamine metabolic process (11); catecholamine biosynthetic process (8); catecholamine catabolic process (5)
Aspect: biological process
Evidence codes: IBA biological aspect of ancestor; IEA electronic annotation

Genes annotated directly (2):
- COMT (catechol-O-methyltransferase): involved in, IEA
- DDC (dopa decarboxylase): involved in, IBA

Further genes annotated to more specific terms (13):
DAO, DBH, EDNRA, GCH1, INSM1, LRTOMT, MAOA, MAOB, PNMT, RNF180, SLC1A1, TGFB2, TH
